Acute megakaryoblastic leukemia in children with Down syndrome
Homo sapiens, Orphanet rare diseases and associated genes

Identifier: ORPHA:99887
Parent terms: is a Acute megakaryoblastic leukemia

Associated genes (1):
- GATA1 (GATA binding protein 1): disease-causing somatic mutation(s), PMID:14636651
